# Ctf18 RFC-like complex

Organism: Danio rerio
Source: Gene Ontology annotations
Aspect: cellular component
Evidence codes: IBA biological aspect of ancestor; IEA electronic annotation

A heptameric complex related to replication factor C, which loads the DNA polymerase processivity factor proliferating cell nuclear antigen (PCNA) onto DNA and plays a vital role in chromosome cohesion. In Saccharomyces the subunits are known as Ctf18p, Rfc2p, Rfc3p, Rfc4p, Rfc5p, Dcc1p, and Ctf8p.

Genes annotated directly (1):
- dscc1 (DNA replication and sister chromatid cohesion 1): part of, IEA; IBA

Identifier: GO:0031390
Synonyms: Ctf18-RFC; Ctf18-RLC; RFC (Ctf18)
Parent terms: is a nuclear protein-containing complex; part of chromosome
